# response to water deprivation

Organism: Homo sapiens
Source: miEAA, miRPathDB GO Biological process mature

microRNAs (1):
hsa-miR-342-5p
